Phenotype: Progressive loss of facial adipose tissue
Species: Homo sapiens
Database: Human Phenotype Ontology gene annotations
Identifier: HP:0009019
Synonyms: Atrophy of facial adipose tissue; Facial fat atrophy; Facial fat wasting; Loss of subcutaneous adipose tissue from face, progressive; Progressive loss of facial fat; Progressive loss of facial subcutaneous adipose tissue
Parent terms: is a Loss of facial adipose tissue

Genes with this phenotype in their diseases (1):
- LMNB2 (lamin B2): lipodystrophy, partial, acquired, susceptibility to (OMIM:608709, 1/1)
